Organism: Mus musculus
Source: MSigDB 2026.2.Mm, GO cellular component

Members (47):
Adamtsl4, Thsd4, Ltbp4, Loxl1, Col8a2, Ltbp1, Col6a3, Emilin1, Emilin2, Lox, Fbln1, Tgfbi, Fbln2, Emilin3, Hspg2, Fbn2, Loxl3, Mfap2, Bgn, Mmrn1, Loxl2, Ltbp2, Adamtsl5, Loxl4, Mfap3,
Vcan, Efemp2, Fbln5, Eln, Mfap1a, Col16a1, Fbln7, Col6a2, Efemp1, Dcn, Mfap4, Mfap5, Mmrn2, Col18a1, Mfap1b, Adamts10, Fbn1, Vtn, Adamtsl3, Col8a1, Ltbp3, Col6a1

Gene set: GOCC_ELASTIC_FIBER
elastic fiber
Exact source: GO:0071953
